# histone H2AK119 ubiquitin ligase activity

Organism: Canis lupus familiaris
Source: Gene Ontology annotations
Aspect: molecular function
Evidence codes: IEA electronic annotation

Catalysis of the transfer of a ubiquitin molecule to histone 2A at the lysine-119 residue.

Genes annotated directly (1):
- RNF2 (ring finger protein 2): enables, IEA

Identifier: GO:0140862
Synonyms: histone H2A-K119 ubiquitin ligase activity; histone ubiquitin ligase activity (H2A-K119 specific)
Parent terms: is a histone H2A ubiquitin ligase activity
